Transcription factor: AT1G12630
Species: Arabidopsis thaliana
Database: AGRIS AtRegNet

Confirmed direct targets, PMID 25533953 (3):
AT4G35160, C4H, HCT
